CITED4
Homo sapiens, miEAA, miRTarBase mature

microRNAs (26):
hsa-miR-1197 hsa-miR-1275 hsa-miR-3141 hsa-miR-3175 hsa-miR-4271 hsa-miR-4285 hsa-miR-4467 hsa-miR-4525 hsa-miR-4665-5p hsa-miR-4716-3p hsa-miR-4723-5p hsa-miR-4725-3p hsa-miR-5004-5p hsa-miR-5010-5p hsa-miR-5698 hsa-miR-6077 hsa-miR-625-5p hsa-miR-6731-5p hsa-miR-6751-5p hsa-miR-6780b-5p hsa-miR-6794-5p hsa-miR-6803-5p hsa-miR-6870-5p hsa-miR-7109-5p hsa-miR-7111-5p
hsa-miR-8085
